GO term: cocaine catabolic process
Species: Homo sapiens
Database: Gene Ontology annotations
Description: The chemical reactions and pathways resulting in the breakdown of cocaine, an alkaloid obtained from the dried leaves of the shrub Erythroxylon coca. It is a cerebral stimulant and narcotic.
Identifier: GO:0050784
Synonyms: cocaine breakdown; cocaine catabolism; cocaine degradation
Parent terms: is a alkaloid catabolic process
Aspect: biological process
Evidence codes: IDA direct assay; TAS traceable author statement

Genes annotated directly (2):
- CES2 (carboxylesterase 2): involved in, IDA PMID:9169443
- BCHE (butyrylcholinesterase): involved in, TAS PMID:8622553
